Ganglioside GD3 (d18:1/20:0)
Homo sapiens, Harmonizome dataset HMDB Metabolites of Enzymes

Link: http://www.hmdb.ca/metabolites/HMDB04915
Set type: metabolite
Association: protein-metabolite associations by manual literature curation
Measurement: association by literature curation

Genes (41):
B3GALT5, B3GNT5, B4GALNT1, CD1A, CD1B, CD1C, CD1D, CD1E, CPTP, GBA2, GBGT1, GLTP, GLTPD2, GM2A, GPAA1, LBP, NPC2, PIGA, PIGB, PIGC, PIGF, PIGG, PIGH, PIGK, PIGL,
PIGM, PIGN, PIGO, PIGP, PIGQ, PIGS, PIGT, PIGU, PIGV, PIGW, PIGX, PIGY, PIGZ, PLEKHA8, PLEKHA8P1, ST8SIA1
